Gene list: PMC3005023__F1
Species: Homo sapiens
Database: Harmonizome dataset PFOCR Pathway Figure Associations 2024
Description: Hypoxia and hypoxia-inducible factors (HIFs): master regulators of metastasis (Pathway Figure Optical Character Recognition, )
Study: PMC3005023
Link: https://pfocr.wikipathways.org/figures/PMC3005023__F1.html
Set type: pathway
Association: protein-pathway associations extracted from figures in published literature
Measurement: association by literature curation

Genes (31):
ADM ANGPT1 ANGPTL4 CTSD CUL2 CXCR4 DLK1 DUSP1 EPO FGF3 GAPDH HK1 IGF2 IGFBP1 IL6 LDHA LOX NOS2 NOTCH1 PFKL PGF PGK1 PKM RBX1 TCF3
TGFA TWIST1 VEGFA VHL ZEB1 ZEB2
